# pre-mRNA binding

Organism: Danio rerio
Source: Gene Ontology annotations
Aspect: molecular function
Evidence codes: IBA biological aspect of ancestor; IGI genetic interaction; ISS sequence or structural similarity

Binding to a pre-messenger RNA (pre-mRNA), an intermediate molecule between DNA and protein that may contain introns and, at least in part, encodes one or more proteins. Introns are removed from pre-mRNA to form a mRNA molecule.

Genes annotated directly (5):
- arglu1a (arginine and glutamate rich 1a): enables, ISS
- arglu1b (arginine and glutamate rich 1b): enables, ISS
- hnrnpa1b (heterogeneous nuclear ribonucleoprotein A1b): contributes to, IGI with smad2 (part of regulation of mRNA cis splicing, via spliceosome; occurs in nucleus; happens during gastrulation; has input smad2) PMID:28076796
- rbm22 (RNA binding motif protein 22): enables, ISS; IBA
- zc3h14 (zinc finger CCCH-type containing 14): enables, ISS

Further genes annotated to more specific terms (10):
si:dkeyp-104f11.2, slbp, u2af2a, prpf39, rnpc3, si:ch211-114c17.1, slu7, rbm24a, sf1, snrpc

Identifier: GO:0036002
Parent terms: is a RNA binding
Child terms with annotated genes: pre-mRNA 5'-splice site binding (4); pre-mRNA 3'-splice site binding (2); pre-mRNA branch point binding (1); histone pre-mRNA stem-loop binding (1); pre-mRNA intronic binding (2)
